Organism: Homo sapiens
Source: Enrichr library Jensen DISEASES
Set type: genes associated with a disease
Resource: http://diseases.jensenlab.org/

Genes (10):
AKAP5, ASPA, ASPNAT, ATP10A, CACNB3, GABRA6, MID1, PEX2, SLC13A3, SLC1A6

Gene set: Canavan disease
